Relations of Homo sapiens SMUG1 in MSigDB transcription factor motif sets, through Pathway Commons

SMUG1 has its expression controlled by ELK1.